Stat5b
Mus musculus (genes given as human orthologs), Harmonizome dataset JASPAR Predicted Mouse Transcription Factor Targets 2025

signal transducer and activator of transcription 5B. The protein encoded by this gene is a member of the STAT family of transcription factors. In response to cytokines and growth factors, STAT family members are phosphorylated by the receptor associated kinases, and then form homo- or heterodimers that translocate to the cell nucleus where they act as transcription activators. This protein mediates the signal transduction triggered by various cell ligands, such as IL2, IL4, CSF1, and different growth hormones. It has been shown to be involved in diverse biological processes, such as TCR signaling, apoptosis, adult mammary gland development, and sexual dimorphism of liver gene expression. This gene was found to fuse to retinoic acid receptor-alpha (RARA) gene in a small subset of acute promyelocytic leukemias (APLL). The dysregulation of the signaling pathways mediated by this protein may be the cause of the APLL. [provided by RefSeq, Jul 2008] (NCBI Entrez Gene Database, 6777)

Link: https://ncbi.nlm.nih.gov/gene/20851
Set type: transcription factor
Association: target gene-transcription factor associations predicted using known transcription factor binding site motifs
Measurement: association by computational motif search

Genes (2500):
SYCP3, PRAMEF7, SPIN2B, VN1R5, EIF1AY, PRL, DEFA6, ZNF429, ZNF34, OR5P2, SSX4B, KLK1, OR5B3, TAS2R14, MSANTD5, MAGEA10, SERPINA3, IFNA7, OR8G5, OAS1, CSTA, OR2AG2, MRGPRX1, OR4C15, CD209,
OR8K3, FBXW12, PRSS2, CLDN34, PCDHB5, LOC107987479, SLCO1A2, ZNF724, OR2T5, ZNF845, GZMB, FAM9B, S100A9, TCP10L, OR8H3, OR5AN1, KLRC1, OR2H1, MAGEB6, KRTAP4-5, OR7G1, SERPINB6, TAS2R10, VN1R4, OR4A16,
SERPINB9, H2BC13, AADACL4, CYP3A5, LY6S, CDC5L, SULT2A1, CES1, SPOP, SENP2, ALYREF, CES2, NAT8, OR5H15, OR14C36, OR14A2, OR4D10, OR5AC2, OR4X2, PHF11, GSTM1, RNASE3, OR7E24, CD200R1, REG1B,
HBA2, OR8B12, OR4B1, CLEC4C, KLRB1, UGT1A7, GAL3ST3, KRTAP4-3, SLC22A9, OR10G9, RDH16, SEMG2, CCL21, RNASE1, AOC1, HSD3B1, GSDMC, OR2A1, CWC22, NANOS2, ZNF233, SIRPB1, SPAM1, SLC38A1, FPR2,
CCM2, OR4C46, COASY, ZNF780A, OR7G2, CES3, APOL3, CEP290, TMTC3, CYP4F8, HAVCR1, OR51F1, TCL1B, C1R, GBP4, PPP4R3C, CHIA, PRR23B, OR5T2, DNAAF3, SERPINB3, LILRB5, LOC112694756, H2BC4, ABCB1,
OR2AK2, AKR1B10, OR2T7, FAM3B, RHBDL1, MX1, BPNT1, OR5AL1, MNDA, ZNF45, SND1, GBP6, MINDY4, TMEM45A, CD163L1, PRSS23, KNG1, H4C15, EIF4A3, ENTPD4, GLT8D2, OR4F17, CSRP1, SPDYE21, HSD17B4,
KRTAP10-11, PDLIM3, KRTAP13-3, NPRL2, IRGM, GTPBP3, GSDMA, SLC60A2, OR10H2, FAM161A, TMEM14A, OR2A14, SMIM44, TRIM5, ILKAP, UCMA, APH1B, SERPINA9, SRP54, SLCO1B1, AGXT, APTX, SPINK9, TMEM225, PPY,
CYP2A7, ALPP, PRDX5, FAM177A1, ORM2, OR6C1, HNRNPC, ZNF510, RXFP4, CIZ1, LRRC37A2, SCAF1, RIPOR1, ZNF274, MS4A6A, ZKSCAN4, PZP, SGK3, GNAT1, AMBN, OR10Q1, LEFTY1, TSC22D4, PIPOX, VWA5B2,
OR11H4, OR10AG1, ANKRD34C, PRPS1L1, GPNMB, FMR1, CD226, TTR, ZP3, SPATA31F1, DDX59-AS1, PLA2G2A, OR10A3, UGT1A6, ATP2B4, CLEC10A, MAP4K2, CCL27, OR1I1, SLC7A4, SERPINB1, STMND1, TNFAIP6, CD300LF, ALKBH8,
ZNF394, NOL6, DHRS7, DSC3, CCL23, TLR6, PRMT5, OR52N2, KLK4, MMP2, ALDH3B2, CYP4F12, APBA3, MRPL54, PTP4A1, DNAH7, GRAMD2B, PLA2G4D, SOAT2, RBPJL, KCNH8, CITED4, TACR1, OR5D3, RAB3C,
TRMU, CIMAP1A, CKS1B, TAFA3, OR3A1, NCAPG, EDNRA, GPR141, ASPM, AKAP13, MMP12, ALDH1A3, PRLHR, CALML5, KIFC3, DCUN1D5, MOCOS, HYAL3, UBL4A, MRPS35, CATSPERG, SEC11C, PSMD3, GFI1B, SLC6A19,
KCNAB1, HAMP, IBA57, TAS2R46, AGER, TMEM59L, CSN1S1, PROSER3, HSPB6, MRPL33, MUC5B, DCPS, MGARP, CREB3L4, SLC44A3, PLA2G4A, CRISP3, ZNF248, TAS2R13, VWA5A, C5, NEDD8, EFHB, DHX34, CEL,
QRFPR, PNISR, BCAP31, MPEG1, HOMER3, BLZF1, ARHGAP36, CTSG, KLC3, PEX26, NRP1, CHCHD4, GOT1L1, XIAP, TMED5, CCDC18, HVCN1, CPNE2, MRPL30, OR7A17, TCF20, SERPINB10, PTGDR, ARLN, TIMM10B,
ZFP92, PRKAG2, PLCG2, PNMA5, ACTG2, POLRMT, NMI, VPS37B, PXT1, SPINK8, CD55, RIMKLB, MMP1, TRAPPC13, SHLD3, PXDN, SCN4A, PCDHA4, UXT, SLC28A2, CDC25B, LAG3, SOAT1, GNG5B, RINT1,
OTOG, HOXD11, CYB561D2, NDEL1, IFI35, SMC1A, CCR1, LRRN1, RAMP2, SLC4A5, POLK, CCDC87, NOTCH3, PON2, B3GNT4, ARMC8, ATP10A, CREB3L2, CPSF4L, SERPINI1, MGAT4C, TRIM15, ADAM18, OR7D4, NUP62,
LHX4, STX2, ETV6, OR52E5, ZNF282, CLEC2D, SCG2, COX14, SLC30A8, RNASE7, PDZD2, OR5K2, LDLR, GBP2, SGO2, ATP1B4, VPREB1, CRYGS, PNKD, SLPI, DMTF1, MAGEB5, NAA80, IFIT3, NHERF1,
CTAG1B, BRMS1L, CEP15, CALB2, COPS2, SALL4, DMAP1, MROH2B, LYPD2, KIR2DL4, ACOT9, CYYR1, SAXO1, LLGL1, PSMB7, KLHL34, RPUSD1, GGTLC1, SELENBP1, ALS2CL, SLC38A5, TGIF2LY, LRIG1, SPEF2, ZBP1,
REG1A, TVP23A, AFM, SELENOP, CHODL, CDR2L, CEACAM21, FOXQ1, ZNF488, TEKT4, DENND4B, GMPPA, REXO4, ALDH1B1, SLC26A7, PDHA1, PRM3, CYBB, LYN, SLC25A15, RECQL, VPS18, HLA-DMB, ARTN, SYT12,
DNAI3, METAP2, NUDT11, TFR2, SOS1, NMRK2, TBX20, ZCCHC10, TMT1A, OR5K3, FOXP3, SYNPO2L, CCDC47, ANG, CYB561D1, AASS, SFXN4, PSMB10, PLAC1, TRIM69, TNFSF15, OBP2B, MAP2K6, PAX4, INS,
FRAT1, SLC45A1, MPZ, TRIM6-TRIM34, FAM90A19, MSANTD1, CFAP144, KCNK7, FFAR3, BTC, TMPRSS2, SBSPON, PRDM10, GOLT1A, EIF3J, FXYD4, ALKBH3, ERICH5, CATSPERE, UTP15, ANKRA2, IL24, PELO, DYNC2H1, GRB14,
NLRP4, RBM27, CCDC71, KRT28, RAD54L2, HUS1, CPSF7, OR56B4, TSPAN32, PYROXD2, SAT2, RGS9BP, LMNB2, RNF26, ELP6, KLHL3, DYNLT2, ACTA2, PGGHG, SLC25A2, FKBP6, SEMA4B, SEPSECS, RBMY1D, ZSWIM9,
SPTBN2, TEX13D, ACOD1, OR4C6, POU3F3, EHMT2, PLA2G3, PDPK1, TEDDM1, BCL6, CDCA7, UBP1, LINGO2, CHIC1, POM121L12, KLHL31, HAUS1, MBD1, SRPX2, ERC2, CARS2, CYP2J2, GABRG1, ZFP1, PLA2G12B,
ZAP70, ZNF454, OR51V1, ATP13A1, OR52R1, TDO2, CNTLN, PRICKLE3, SLC48A1, VTA1, FAM20C, KIAA0513, ZNF24, OR1N1, CUBN, EFCAB10, PTK6, PIGU, FER, MRPS5, ZNF2, SOCS3, MIPEP, TCP11L2, NMRAL1,
LIFR, CCDC157, SF3A1, SLF1, ZNHIT3, GP2, CCL8, STYX, ATG4A, MAB21L3, ST6GAL2, SFTPD, NEU4, OR5D18, LYL1, OTUD6A, SCGB3A1, SMLR1, OR5D14, H2AL3, TMPRSS11A, KLHL21, CSTF2, KCNA4, GPR108,
PGBD1, CSTB, ADIPOQ, BTBD18, CISH, LYPD8, TRADD, FBXL8, CDCA4, FKBP9, COPS3, LCE5A, OVCH2, RNF7, CDHR3, FES, DEFB132, HAO2, KIAA2013, LRG1, ARFIP2, RIBC1, EPHB6, CCS, TMEM128,
FIGNL1, BCL9, MROH7, CCER2, HOXD4, HOXD3, TTLL10, LAMA4, ZNF770, DHDDS, GMPR2, TSPAN8, PEMT, KPNA2, SMARCE1, POLR2M, TMEM71, SLC8A1, GHSR, DMBT1, CYP7A1, TMEM74B, QRICH1, WDR4, DDX17,
RNASE12, KPRP, TREML4, XRCC1, PINLYP, STEAP4, CLPP, MAPRE2, EOLA2, CBR3, BPIFB6, MRPL40, CNOT6L, TAS2R42, DIDO1, EIF4E1B, FAM20A, ERICH6B, TCEAL6, SERPINA1, IL27RA, MRPL24, DZIP3, CIP2A, SH3D19,
OR10Z1, PRRG3, IZUMO1, SMPD4, KCNA7, PCDHA3, AFG2B, RBM5, PDCD10, HMGA1, KIAA1191, EFCAB14, RNF144B, AP2S1, AP3S2, TTC4, MYO16, LRIG3, FCAMR, MYO15A, OR1N2, MRPL15, SLC23A1, TNKS2, CHEK2,
IQCJ, WDR27, CRB1, PCARE, OR4E1, ZCCHC7, TMA16, NXPE4, SOCS6, PCDHGA12, GARIN1B, NFIB, PRIM1, COQ3, PLA2G4F, GLP2R, MRPL53, DPEP2, PGAP1, NOX3, PCCB, RPP30, NRBF2, ITPRID1, FMO4,
LBX2, ERGIC2, SLC25A44, ATP11C, DAND5, DYNLRB2, ASF1B, ZNF384, SLC9A2, CELSR3, OR4C45, F7, DHX35, TAF1C, TUBGCP3, SLC17A9, BCAT1, TRIM23, RHOD, MYADM, JAK3, PRKCG, WASH8P, OR8G3, FCGR2C,
CCDC191, FGF5, TMEM260, TBCEL, FAM111A, TESK1, FTL, APEX2, UBE2S, MYBPC1, SMIM22, BBS1, CD3E, CDYL2, DPH7, UTRN, TMPRSS13, PRICKLE2, TIGD2, B3GALT5, MRPL39, GREP1, HOXC6, DCLK1, ZSCAN10,
DAD1, TAF7L, WDR70, GALNTL6, CD300C, RNASEH2C, OR5F1, CDC16, MICAL2, NOX4, RPS7, BPIFA1, NPAS1, OIT3, DENND4A, RTL8C, MEI4, FOXJ3, TRIP10, FEZF2, MTR, TLCD2, CLDND2, CIMIP1, CCZ1B,
ACSM1, CORIN, MZT2B, NUBP2, COMMD9, VIM, SLC26A3, ALPK1, TENM4, ACRBP, MIA, SSB, EGFL7, EFCAB13, FAM229B, TUBE1, OR52L1, ACTA1, COX7A2, MPZL2, SERTAD3, CEP97, ZNF775, RNASEH1, TIMP2,
TYW2, FTSJ3, PSMC5, KCNAB3, PHYHD1, PRR5L, SMAGP, CREBRF, TREML2, CTNND2, CUTA, MRPS18A, FNDC11, ADAM17, OR10G2, NID1, DUSP2, MDH1, WDPCP, GLIPR1L1, MPV17L2, CLIP1, OR5M3, CEBPE, TRIM43B,
ALDOC, SECTM1, PIWIL4, LRTM2, HNF4G, PSMB1, TBP, OR2K2, PTGES2, CRYBG3, LIPT1, PRR5, EFNA3, YY1AP1, CEND1, SRMS, FAM170B, ACP4, IFT22, RBM12B, ATOH7, TSPYL1, TMIE, PPP1R8, KRTAP4-1,
FHIP2A, CFAP161, ADM2, INHBA, CHTF18, SCOC, PPT1, ZFP41, CYP26B1, LZTS2, ADAT3, TMOD2, CD2, TBC1D22B, TMEM217B, DNAJC13, OR5K4, LEAP2, DEPDC7, LEPROT, CYP27B1, HDAC9, PTCRA, PTPN21, CSF3,
CXCR4, ABCC9, TMEM18, MESP2, MOGAT1, PRSS56, AREG, SPAAR, OR56B2, TAC4, CCDC82, GOLT1B, WDHD1, HAPLN1, PFDN6, TAF1B, ABHD14B, TRIM54, RAP2C, SCGB1D1, CLEC4M, SLFN12L, LTBP4, PCDHB12, UNK,
PCDHGA6, PEX6, TP53RK, PCDHGC3, TAAR1, TRIM55, CDH20, WDR89, CRABP1, KDELR2, HNRNPA2B1, SACK1C, YJU2, SPMIP6, GPR82, CCP110, NR6A1, MLKL, AIPL1, NLRP1, SLC19A1, ENY2, DBI, PRND, NCR1,
NLRP5, OBSCN, UCHL3, SLC28A1, SLC27A1, KLHDC7A, RANBP17, ARHGEF37, TULP4, WDR20, DYRK4, CXCL9, MRPS34, CDK19, CLPSL2, ADRM1, ITIH3, SPINT1, OR2L13, VANGL2, BCO1, ERBB2, WASL-DT, HIF3A, PPP4R1,
CORO1A, DHRS13, KIF4A, ZCWPW2, PCBP4, TOLLIP, CD248, BDKRB1, RCC2, PLEKHN1, PKMYT1, FAM187A, CRYBA1, KRT33A, DRC5, CCDC39, ITIH5, RAB4A-AS1, NRDE2, GKAP1, GPX3, SNRNP200, TSC22D3, SLC13A4, SLC24A1,
PNMA6F, VPS4A, CES5A, BMF, CAPSL, DDX56, ZNF496, OR9A2, SLF2, GABPB1, NIPSNAP3A, PMEL, HMBS, JTB, ITGA6, STK36, RNF25, KRTAP5-11, ATF7IP2, AEN, SH2D3C, GLO1, AAAS, NME2, TEAD3,
TREM1, INO80B, CBY3, DEFB123, TRPM2, CASR, NDUFA2, VDAC2, MYH11, MYMK, SIAH1, AGMO, WHAMM, PHKG1, NUDCD1, TNPO3, IPPK, HID1, BAG2, TMEM45B, OCSTAMP, DYNC2I1, CLDN4, HNF1A, VRK3,
DYNC2I2, RABEPK, EFCAB12, BCL10, GEN1, SMC6, IQCN, ANTXRL, MAGIX, RNF112, SLC26A6, GDF7, BCL2A1, HOXD1, BEND5, IFRD2, MSTN, PTPMT1, TACR3, NANOS1, STAB2, CCNJL, OXGR1, SERPING1, AADACL2,
ORMDL2, CXCL3, ELOF1, KDM1B, RBCK1, PSME4, RIPK3, VAX1, RAB28, ZCWPW1, SLC6A20, GK, GNGT1, ANXA9, R3HCC1, FLNB, F2RL1, ZNF8, TCEANC, KIF1C-AS1, QSOX2, CNGA2, SYMPK, C1S, IL11RA,
PIM2, PPP1R14D, POLL, DPCD, CMA1, GPBAR1, ALDH18A1, LYST, OR56B1, PSMD4, TSPAN31, AS3MT, IFT56, CA13, CIB1, RGS3, TMEM72, IRF1, CAMK2A, ATP5F1A, LIN28A, SPAG6, ACAA2, TESMIN, TMEM9,
SERPINA12, HOOK2, NAT10, NOP58, CEACAM20, IFT140, CRAMP1, NDC1, VRK1, PHPT1, NFXL1, SAA4, HINT2, OR4C11, NICOL1, GKN1, PRIMA1, OGFR, MEN1, TNFAIP1, IFT20, CSF2RB, DYRK2, PMAIP1, GDF11,
MYDGF, GIMD1, ING3, MAD2L1BP, LCN10, NALCN, APMAP, CADM1, CALML4, GPN1, LPO, DLC1, SFT2D2, CKM, CA5B, CLPTM1L, BMP15, SPATA1, SERPINA10, GATA1, NPHS1, PCDHGA5, NSD3, RSF1, H2BC14,
LZIC, NMNAT1, SVOPL, MPHOSPH8, RNASE13, RGN, LRRC61, ITM2A, ERO1B, CPNE8, PCOLCE, ALAS2, NOL10, KIAA0825, CMC1, CNGB1, APBB1, PARM1, DCAF1, PYCR1, OR2D3, SERPINB7, OR1Q1, GABRA6, PHYHIP,
ADCK1, IPMK, PITPNB, ENO1, GPX8, PCDHA9, NAP1L3, PHB1, HOXB4, CCDC169, LOC124905743, SMPD3, PCBD1, SGCG, PIRT, IVNS1ABP, TRAF5, IZUMO1R, FGF13, FTCD, ZNF239, KHDC1L, FOLH1, SCPEP1, OR8K5,
ATP8B4, ALKBH2, MFAP3L, SRSF1, ZNF354A, SHROOM2, BABAM1, OR4C16, TRAPPC11, LRRFIP1, NRIP2, TIGD4, TRPM3, AGPAT4, RPAIN, MITD1, KRT84, BICRA, RNASET2, GSTP1, CDK5RAP1, KDF1, GPATCH4, C1QTNF5, TNFRSF11A,
NPY1R, FANCA, MRPL13, NKX2-6, RBFOX3, OR4D11, WFDC12, CFAP221, ZNF383, PJVK, CCKAR, SLC71A2, CDY2A, CD52, GFRAL, ZNF561, DEFB103B, CD19, TGOLN2, HARBI1, ATG13, CFH, MNS1, LPP, POU2AF2,
AKAP6, MRGPRG, NATD1, TARS1, ZNF146, SOX1, RNF151, RPS2, UBE3D, CCDC71L, SREBF2, ERCC3, EPS8, OR6X1, CABLES1, GPR158, THRAP3, ROBO1, GPR26, PCDH15, BUB1B, COPZ1, GUCA2B, OXA1L, MTERF3,
ANKRD53, RIN2, VWC2, PEX5L, CYTH4, GID8, GLT1D1, CCL2, TMEM235, FER1L5, SP9, EGF, DUSP5, PIP5K1A, NUDT13, LRRC28, BATF, PRELID3A, OR6C76, XRCC4, TMEM167A, NDUFB6, MLH3, GRM6, RPL35,
NTMT2, GPKOW, LDLRAD3, DPT, TSPAN1, ATG7, ZNG1F, GTF2F2, LRRC17, HDAC3, LOXHD1, KRTAP5-2, UBL3, HDX, STARD8, ZFR, TALDO1, HYAL2, TMEM161A, LPAR6, KIRREL2, MYCN, SLC25A27, BCL3, DCDC2,
PRKCI, DPH3, OXNAD1, TXLNB, SLC35F1, IL4I1, MYL9, TUBA3C, RNFT2, CTDSP2, NAALADL2, IRF2BP1, NQO2, NFILZ, HEPHL1, LIN54, CHADL, EML4, FAM124A, SPECC1, P2RY14, TTLL1, SPOCD1, PLP1, PPA1,
ATP6V0A1, ATOX1, VAMP5, LRRC8D, P2RX2, TPO, WASHC4, VRK2, NISCH, TMEM240, PARD3, TMEM216, GM2A, SACK1H, MFN1, PARP1, NDUFV3, HOXC11, PCDHGA2, BBS4, SLFN11, KISS1, UGGT1, DCUN1D4, EEPD1,
CLCN6, CD36, MCCC1, NRBP1, FGB, SNTG1, TRIM24, ARL3, SFXN2, PRM2, ZNF598, RASGEF1A, CDH12, ARHGAP9, CIMIP4, AAMDC, ADH1B, MSS51, TROAP, ID2, RGS18, STX18, RMDN2, TRUB2, ACKR3,
COX8C, B4GALNT1, BRINP3, ALG8, DDC, RHBDF1, CFI, SFI1, PTGDS, NELFB, GDPD1, KLF12, CUEDC1, ERN2, SNAPC5, SYT4, UCP3, TBC1D5, AMOTL2, DHX16, NWD2, KCNMA1, BAG3, DOLPP1, GPR34,
CXCL14, FAM13A, ZGPAT, CDA, PCDHB16, SLC25A45, MYBPC3, NEIL3, CD40LG, MOGAT2, MEIOSIN, LRP12, ERG28, CEPT1, DRAM2, TANGO2, PDZRN4, IL33, CFAP298, RNASEL, RSPH9, CDKL3, MIEN1, ADAT1, CNBD1,
SMC4, RASL11A, NPFFR2, PPM1J, CAMKV, DDN, OR4C3, SPATA31A1, AGTPBP1, NAA35, DEK, EXOC3, GAD1, PACRG, PRKN, UBE2V2, EDEM3, CLEC1B, TOP6BL, MYO5A, SLC30A2, NUDT7, PIGH, SLC7A13, ARIH2,
VPS45, CFB, ERI3, ACSBG1, PSME2, POTEA, ZNF763, FRK, DNAH8, MLPH, MPRIP, DYNLT3, LY6D, RASGRP4, NRL, AKAP8L, ANKUB1, TTLL6, BACE2, BRIP1, SLC12A8, MTFR2, SSRP1, NKX1-2, UTP23,
CCL11, SDHA, CCDC127, NFKB2, POLA2, PXMP2, KYAT3, PALS1, GYS2, KLHDC9, BOLA3, ASCL4, CSTF3, SMPDL3B, PFKFB2, POLR3D, GPRC5A, PSMA5, FKBPL, OR52H1, CER1, ADAMTS8, ADAM29, SCYL2, GATA6,
DDX1, TMC8, DYNLL1, FSTL3, L3MBTL4, OR6S1, TREX1, ERAL1, ABHD4, GABARAPL2, OR14J1, MST1R, SLC4A10, KDM5A, MRPS25, KCNMB3, SNF8, FATE1, CSF2, GRM7, CPT2, SERPINI2, HSFY1, ENSA, CX3CR1,
SIGLECL1, PIK3R4, OMP, CIAO2B, TMEM174, VPS35L, DEXI, RPS23, FOXRED1, VSIG2, AKAP9, OTUD1, MRPL18, MAGEL2, KLF1, PROZ, IL10RB, AIFM2, FZR1, TMPRSS4, PTER, TRH, TRIM50, ANKRD16, SVBP,
KCNMB1, ADAMTS17, VSIG8, SNAPC1, FOSB, PDCL2, LARP7, SMCO2, MPPED2, TARP, LY9, CSDC2, WSCD1, LINC02268, CEACAM19, CA6, SLTM, SSPN, GPR61, HSD17B1, AKNAD1, FXN, SMIM35, PLA2G1B, SPTLC3,
OR5B21, POLR1G, NEMF, CCDC196, MCOLN2, ATP6V0D1, GOLM1, IL17RC, KIAA1755, ADAM28, SLC68A1, FASTK, CNGA4, PLA1A, BTBD8, ELOB, NDUFAF1, PPIL2, DOK4, KLF17, RPS14, MISP3, EIF3CL, SLC36A1, RHBDL2,
CRISP2, FRMPD3, CCDC134, IL27, ZNF212, COL8A1, LY86, MANBAL, AQP9, SHOC2, HIPK4, TEX46, OPTC, ID1, PLSCR1, CLEC16A, FBXO16, PLOD3, TNFRSF1B, SERPINA2, GOLGB1, KAT6B, LPA, VPS53, TLCD3A,
LCN12, SYCE1, KRTAP24-1, PDE4A, PGLYRP3, CTSS, INO80C, NODAL, ISOC1, ANKRD37, SUCLA2, CD96, HOXB6, IL11, SRARP, ZHX3, WASHC3, PCDHGB5, PPP4C, NCAM1, CYP4F2, CD300LD, CST9L, IARS1, NECTIN3,
MORF4L2, BAAT, RBM28, LY75-CD302, FHL2, HOXB13, WNT9B, MTIF3, GEMIN6, MCFD2, SPACA9, OR8S1, TMEM140, HCFC2, DMAC1, IFI30, SLC4A1, BDKRB2, HBE1, DCST2, ATP1A2, TBPL2, TMEM278, LRRC39, NDUFC1,
USP2, TMEM184A, CERKL, NEUROD1, CHP2, WDCP, LBP, ALKAL2, TNIP2, KDELR3, PPP2R1A, KCNJ2, DUSP13B, UCHL1, TERF2IP, KARS1, VIT, RBMX, PANK3, EIPR1, HMG20B, PDHX, TBC1D13, PDE6G, GNG11,
RBAK-RBAKDN, RABEP2, TMEM205, CCDC159, ATP1A4, WDR55, COX5B, TM4SF20, CATSPERB, SYNGAP1, UTP14C, ACCSL, LIPN, GPRIN2, DNAJC4, DDX6, FXYD6-FXYD2, MAGI2, FBXO3, KDM6B, OR10C1, ERBB3, PTGER4, CHMP2B, PARL,
DNAJB7, S100A6, JPT2, KRT36, TRPV1, SAMHD1, SLIT3, CDH17, SEC14L2, SOCS4, RXYLT1, PSMD1, PRKAR1B, EEF1AKMT1, LPAR3, EPS15, SSTR1, BTG4, COPS4, EVC2, ENOX1, XKR7, ARHGAP19, MCRIP1, IFITM5,
LRRC8C, SLX4IP, GALNT2, DPP4, XAF1, ALDH1A1, DCTN1, KCNJ16, SEMA4G, DNAJA4, OR1S2, DHH, ABHD14A, SOCS2, CRTAC1, ETF1, STOML1, FCER1G, TSHB, TLE2, RRAGC, MS4A7, S1PR5, DPYSL4, CROT,
MYOCD, ADCK5, UQCC3, ZNF18, SCGB1C2, SHC1, SLC10A6, DUSP28, ZNF653, NOM1, SEC14L4, PDZD9, SLC39A4, CKAP2L, KXD1, ABCD4, GPM6A, ACSL6, TYR, PRSS8, DGCR6L, CKMT2, TMCO5A, LGALS12, CIMIP7,
CHD9NB, OR2T8, ZNF892, SPATA21, AOAH, ISCA1, ARL5B, ADSS2, AP1B1, FBXO48, PRDX1, STK24, SST, UBE2E2, GPRC6A, SGCB, PCSK6, IGSF8, DYTN, DPP10, UQCR11, CELSR2, PRR11, LSM8, TRPV5,
OR6C70, NIPAL1, PROCA1, SACK1A, LRRC27, STK32C, BIRC7, SFTPA2, EIF2AK3, SNAPIN, ABCC2, ICOS, MPV17, ERMARD, PEX7, ARHGEF10, ERICH6, PABPC4L, RPS16, ZNF189, MRPL50, TBC1D16, CCDC40, UBA1, BCL2L14,
SLC37A1, MYH9, SLC31A2, SVOP, APLF, SLC18B1, CR1, ADAMTSL4, ENO3, TRIQK, PLGRKT, CD274, MCTP1, PIGR, KRT71, ACAD10, FKBP8, TMEM208, GOSR1, NXN, GAPDH, ACTR3B, FBXO40, NEK3, GPR180,
ZHX2, MARCHF1, TESC, C1QC, FBXW9, CASC3, OXR1, DNASE1L1, MYEF2, SNX9, OR4D6, PCCA, FERMT3, CTSE, SIRT6, ZNF366, MANSC1, KCNC3, ZNF334, DFFA, BIN1, PARS2, RPL11, PXDC1, KCNJ9,
LRRN4, AKIP1, DENND2B, KDM1A, ABI2, EEF1A2, C5AR1, APOBEC2, GML, CDON, PSMG4, STIL, MRGPRD, WIF1, IFT43, SH2D2A, DDR2, CHML, UPK1A, ADAM9, PNMA1, CEP83, ACSF2, DAAM1, FBXO10,
PKDREJ, MYH6, SLC6A1, DDX41, ZFP42, KIAA1549, CIMAP2, CYB5R4, SPINT4, SYSRN, ANGPTL7, KIF24, ARL9, NLRP12, PRPF18, LRRTM3, P2RY13, VHL, TPH2, DNAJC27, SMTNL1, CBLL1, P2RY6, SRL, DPF2,
SNRNP35, HIVEP3, TLR8, ACHE, PREB, OR4P4, LIPE, TSLP, UTP11, SVIL, AKT2, OR2B11, SETD2, TINAGL1, CLSTN1, DHRS7C, UBE2D1, LDHAL6B, REEP5, SCN8A, SURF6, COLEC11, DNAJC5B, TPGS1, RNF17,
MTCL3, FBXL16, TECTA, DGKE, LGALS3BP, CD8A, SLC39A6, TNFSF13, GRIN3B, ANO4, MYSM1, SLC4A9, VPS39, OR1A2, NSMCE4A, MANF, RBIS, CCDC126, TBK1, GALNT17, THOC2, METTL1, MTCH2, RYR1, OR4C12,
IRAK2, GALM, LRIF1, TOX2, PFN1, TRPS1, MAN1B1, IHO1, SMNDC1, GAD2, IFITM10, HSPA14, CDNF, MSANTD7, RGL4, RPH3AL, LDAF1, RPL7L1, TAF9B, LY6G5C, PANX1, SYT1, B4GALT7, PLA2G2C, SLC6A15,
GTSE1, ANKRD44, PYGB, KRTAP26-1, CDHR4, GZMM, NLRC3, PAG1, PROC, SPNS1, SLC25A37, SMIM26, FLVCR1, MRPL10, GMDS, ZNF281, TNFRSF9, PARK7, MAGEB2, CNTN1, BCL7B, ASB11, VSIG10L, HTR1A, CLASP1,
NPY2R, KLK6, MTHFD1, LHX3, ECH1, MAPK8IP3, CLEC4E, NAPSA, FMO1, IL2RA, SAP18, SLC39A2, SMCO4, A2M, RIGI, SGCZ, NNT, RNF121, XNDC1N, FAM131C, TMEM237, MMAB, PWWP2A, RNF113A, OPCML,
PDCD1, CDCP2, PHF1, NLRP3, YTHDC1, GTF2H2C, CIAO3, CPNE9, R3HDM2, INPP5J, LCT, DNMT1, STARD5, SIRT1, KRT5, KCTD20, TICRR, OR5L1, SYTL4, ASB8, TPBG, INSL6, ZSCAN2, SERPINB5, FAM174C,
NYNRIN, FIBP, LOXL4, ANKDD1B, CCIN, SLC4A4, MYL7, ST20-MTHFS, FKBP5, GPR17, BMPR2, ATP6V1C2, CNKSR2, METTL16, INCENP, MRAP, EIF2AK2, COL28A1, SH2B2, TMEM144, MLH1, EPM2AIP1, SMIM46, CNPY4, TAF6,
OR7G3, ADCYAP1R1, GTF2IRD2B, DYNLT2B, PRKCSH, ARMCX6, WEE2, GABRE, NFAM1, CACNA1B, CAPN11, CYB561A3, SLC26A1, STAC3, LRRC38, OAS3, POGZ, FHIT, MRC1, MRGPRF, GPR25, USP32, OR52D1, SLC6A2, RPUSD4,
PCDH7, SLC4A1AP, OR51Q1, EME2, PPME1, C2CD3, CLDN19, NT5C, SEC14L3, ARPIN-AP3S2, PTDSS2, URI1, UBE2N, HOXA10, SHISA4, ANXA4, KCNC4, SLC29A1, KRT85, SPIN4, WDR46, FCRLA, CEP20, AFF2, SHMT2,
ARMCX3, LRRC74A, PROX1, SPRED1, SAP30, TTC39B, IFNL2, HCAR3, RBM4, TFF3, PAGR1, KHDC3L, PITX3, CNGA3, DECR2, PDZK1IP1, NME6, TSPAN2, METTL6, NCKAP5, DGCR2, TSSK2, TFEB, RIPK2, MYO1E,
MEGF10, KCNJ15, TBCD, ASB9, MAML2, SCO2, COX6C, SHISA9, RRP7A, RPF2, RPS15, CLTB, ATP5MGL, CCNA1, MUC13, GRPEL2, NIPSNAP1, ACTRT2, WFDC5, ADI1, HPD, MAST3, TMEM100, SYT14, PTPN22,
INSL5, CLEC2L, PDLIM4, MAGOHB, CDK9, FMR1NB, BEX2, HMGN5, SLC7A8, DGAT1, MICA, LPCAT1, ABL1, EDDM3B, CUL4B, RSKR, MPP3, MPDU1, CCDC51, TMEM130, GDPD3, NFE2L3, HLA-DOA, ICAM4, LMNTD1,
CLCNKA, CNTN5, UBE2E3, ATP2C1, TUBA1B, TFAP2A, ANKRD24, NFYC, KIRREL1, SCRN2, ST6GAL1, MPP2, EXOSC10, OR13C3, C1QTNF12, BCAM, KCNIP1, MEPCE, CNN2, SNAPC3, MYCBP2, PRKG1, KDELR1, PSME3, PRX,
FECH, APOH, PATL2, TERB2, MEAF6, NFKBIE, FAM184A, RCN3, DCAKD, DEAF1, BBC3, DDX39A, RPS27A, CRYAB, PSMB8, LMOD1, TGFB1I1, DKK3, NDUFAB1, UBL5, RDH13, DPH1, MYBPC2, FOXL3, STEEP1,
RASGRP2, RTEL1, SNX19, GABPA, RAD50, ETV2, CCDC170, CGN, GPSM3, IGFL4, NKAIN4, CBLN4, CXCR5, EAPP, MAGEH1, GUCA1B, TERB1, HSPB1, TCL1A, PFAS, FOXH1, ZNF213, RPL38, RBM8A, SLC12A9,
ZNF77, TMEM59, GGA2, CCNH, KNL1, IGBP1, SLC51B, TIFA, PPFIA2, ELAPOR2, PPP2R5B, FARSB, OGFRL1, IL17D, PPP1R42, KRT12, USP37, TMEM43, PATZ1, PAFAH2, ST6GALNAC3, MRPS11, MRPL34, TBC1D1, HMGB4,
GLTPD2, OR51L1, AQP12B, MAP3K6, GALNT5, ASXL1, MAMDC4, ATOH1, RIOX1, RTN2, PHLDA1, PRRG2, MTNR1A, PGC, CCDC85A, CD276, TSGA13, SPON2, AIFM1, DENND11, ZNF317, OAZ2, NEK10, RPS13, MAP9,
SPAG16, GRIA2, PRDM5, HP1BP3, CCDC190, BDH1, MTBP, TMEM204, HACE1, OR5AR1, ANKMY1, SAR1B, SEC24A, CST3, TEX101, CLDN7, CCR6, MYBPH, CYLC1, SCNN1B, PPP1R2C, RHOBTB1, AHSA1, VIPAS39, ZBTB34,
NARS2, ADA, F9, GPR4, CD3D, XKR8, VAT1, FBXL19, SLC7A11, EIF4EBP1, PPP1R21, WDR74, TRUB1, ADCY4, WDR25, TRPV3, N4BP2L2, COL8A2, ACSL5, CD69, SCG5, KCP, RBBP9, NDUFA3, TULP2,
KLF14, L3MBTL1, LRRC55, HFE, PIKFYVE, FHIP1B, PTH1R, CALHM3, CYFIP2, PLXNB1, PRAF2, THOP1, ITGA11, ELOC, OR5T3, HCRTR1, CFAP95, TTC13, GC, GDI1, EDN2, ZNF582, CFAP65, GP1BB, CD72
